Organism: Macaca mulatta
Source: Gene Ontology annotations
Aspect: biological process
Evidence codes: IBA biological aspect of ancestor; IEA electronic annotation; ISS sequence or structural similarity

Genes annotated directly (4):
- SLC16A1 (solute carrier family 16 member 1): involved in, IEA
- GAST (gastrin): involved in, IBA; ISS
- BCL10 (BCL10 immune signaling adaptor): involved in, IEA
- PLEC (plectin): involved in, IEA

Further genes annotated to more specific terms (1):
- TRPA1 (transient receptor potential cation channel subfamily A member 1)

GO term: response to food
Any process that results in a change in state or activity of a cell or an organism (in terms of movement, secretion, enzyme production, gene expression, etc.) as a result of a food stimulus; food is anything which, when taken into the body, serves to nourish or build up the tissues or to supply body heat.
Identifier: GO:0032094
Parent terms: is a response to nutrient levels; is a response to chemical
Child terms with annotated genes: cellular response to food (1)
